microRNA set: GO0070474 positive regulation of uterine smooth muscle contraction
Species: Mus musculus
Database: miEAA, miRWalk GO mature

microRNAs (1):
- mmu-miR-297a-5p
